abnormal hepatic portal vein morphology
Mus musculus, Mouse Genome Informatics, Mammalian Phenotype annotations of single-gene genotypes

any structural anomaly of the wide short vein formed from the confluence of the superior mesenteric, inferior mesenteric and splenic veins, and then divides into the right and left branches which ramify with the liver; the hepatic portal vein carries venous blood from the GI tract, spleen and pancreas to the liver

Identifier: MP:0010668
Synonyms: abnormal HPV morphology; abnormal portal vein morphology; abnormal PV morphology
Parent terms: is a abnormal vein morphology
Child terms with annotated genes: dilated hepatic portal vein (1); abnormal hepatic portal vein connection (4); hepatic portal vein stenosis (4); abnormal hepatic portal vein formation (2); absent portal vein segment (1)

Genes whose perturbation gives this phenotype (6):
- Lefty2 (left-right determination factor 2): Lefty2<tm2Hmd>/Lefty2<tm2Hmd> PMID:11703930
- Fut8 (fucosyltransferase 8): Fut8<em1(IMPC)Wtsi>/Fut8<em1(IMPC)Wtsi>
- Lefty1 (left right determination factor 1): Lefty1<tm1Hmd>/Lefty1<tm1Hmd> PMID:9708731
- Pitx2 (paired-like homeodomain transcription factor 2): Pitx2<tm1Hmd>/Pitx2<tm1Hmd> PMID:16835440
- Chtop (chromatin target of PRMT1): Chtop<tm1a(EUCOMM)Wtsi>/Chtop<tm1a(EUCOMM)Wtsi>
- Dnah11 (dynein, axonemal, heavy chain 11): Dnah11<iv>/Dnah11<iv> PMID:1638728

Further genes annotated to more specific terms (10):
- Tulp4 (TUB like protein 4)
- Cfap53 (cilia and flagella associated protein 53)
- Rpgrip1l (Rpgrip1-like)
- Brd2 (bromodomain containing 2)
- Chst11 (carbohydrate sulfotransferase 11)
- Flvcr2 (feline leukemia virus subgroup C cellular receptor 2)
- Setd5 (SET domain containing 5)
- Crim1 (cysteine rich transmembrane BMP regulator 1)
- 1700067K01Rik (RIKEN cDNA 1700067K01 gene)
- Psph (phosphoserine phosphatase)
